Gene set: Glioma
Species: Homo sapiens
Database: Enrichr library Rare Diseases AutoRIF Gene Lists
Set type: genes associated with a disease
Resource: https://amp.pharm.mssm.edu/geneshot/

Genes (103):
AKT1, ALK, ANG, ARC, ASL, ATM, ATRX, BAD, BAX, BCL2, BDNF, BIRC5, BRAF, C6, CA2, CASP3, CASP8, CCK, CCNB1, CCND1, CD163, CD274, CD34, CD4, CD44,
CD68, CDK4, CDK6, CDKN1A, CDKN2A, CIC, COIL, CTNNB1, CXCR4, E2F1, EGF, EGFR, EZH2, FAS, FGFR1, FOXM1, GAN, GFAP, GLI1, GLI2, GSC, H3-3A, HIF1A, IDH1, IDH2,
IL13, KIAA1549, KIT, KY, LGI1, MDM2, MGMT, MKI67, MMP2, MMP9, MMUT, MSC, MTOR, MVD, MYC, NANOG, NES, NF1, NOTCH1, NPS, NSF, OLIG2, PCNA, PDCD1, PDGFRA,
POLE, PROM1, PTCH1, PTEN, PTGS2, RAC1, RELA, REN, RHO, SHH, SMAD2, SMO, SOX2, SOX9, SP1, SRC, STAT1, STAT3, TAT, TERT, TF, TGFB1, TNF, TP53, VEGFA,
VIP, YAP1, ZEB1
